Gene set: EFM-19
Species: Homo sapiens
Database: Enrichr library DepMap CRISPR GeneDependency CellLines 2023
Set type: genes whose CRISPR knockout reduces the fitness of a cancer cell line
Resource: https://depmap.org/

Genes (478):
LDB1 GRHL2 ZNF696 FDFT1 PTAR1 FERMT2 PLAC9 DNAJA1 WDR83OS ZNF771 MICOS10 FLOT1 ALX3 AKR1B15 H3-4 OR2C3 WDR54 EHMT2 NDUFS3 MTHFD1 TACC3 NUTM2A NAGLU KRT10 ATP23
DHODH MRPS31 STARD3 HAO2 ARHGAP11A EIF3L MBD3 WDR73 SRRM2 TRPS1 EP300 RRP36 COX6C TMCO6 RMND5A HAP1 ENPP7 DNM1 TRIM61 AARS2 AHNAK LGALS3BP HECTD1 FADD BMF
MED10 MRPL19 PABIR1 PHF12 PTBP1 TRAF2 PRKRIP1 MAPKAP1 MARCHF5 ANKRD49 RHBDL1 EXTL2 CLK2 BTBD6 PTCH2 TBC1D10C COQ2 PXN CA5A NDUFA6 BTBD8 AKT1 ADAMTSL4 NUDT8 ARID5A
TRNAU1AP PARS2 RDM1 PPP6R3 CDC42SE1 CMC1 RSPH9 DYNLT4 VTCN1 PTRH1 PEX6 NAALADL1 NFKBIE SRSF5 PITX1 KRTAP4-3 ESR1 DDX19A BRMS1 GLRX5 RRAGA TRIM43 SUZ12 AMY2A KDR
SLC25A41 HNRNPR BRPF1 OR4N2 GLIPR1L1 KRTCAP2 CEND1 NDE1 ATP6V0A1 ANKRD17 H1-4 MIOS ANKRD54 MAP3K11 COASY KMT5B RELA PFAS SPARCL1 LAMTOR4 NRBP2 LYSMD1 SETD2 JMJD6 RING1
TCERG1 RGP1 SNX32 XKR7 ZRANB1 SLC20A1 LAP3 HEXIM1 PREP HENMT1 SVBP H2AC25 TTC9C METTL17 RANBP1 NPAS4 BAP1 GOLGA6B KCNA10 KIFBP KEAP1 OR4K1 TFPT DOT1L FOXA1
VOPP1 BRAT1 ZDHHC20 RPRD2 CBLL1 PSTK MYBL2 LAMTOR1 PACS1 APC2 MYBPHL SLC39A10 PITPNM1 CITED4 IER3IP1 ORMDL3 USE1 TRIM46 GART NUP42 SSH2 FOSL2 VTI1B CDK13 MRPL9
PGBDF ASH1L MESD COX10 ZMYND8 ZNF511 ANKRD11 RBM15 MINDY1 KCTD10 NFRKB FOXM1 IGSF3 ADPRS ITGB5 SAMD4B APC KRT33A CYC1 SLC25A28 CCS RNF103 PSMG1 PNKP GAS2L2
MTRF1L TFAP2C ARHGAP23 DUSP12 MRPS35 H2AC8 NAMPT ZNF236 UXS1 FAR2 TADA2A SLC2A1 AKT2 UBR2 PCDHA4 NUP188 KRTAP10-9 LTB4R S100A14 NDUFA8 SIGLEC11 FIS1 RTN4IP1 C1QTNF9B CSKMT
SCYL1 SAP130 H1-2 ZBTB12 MANSC1 MUC20 HAPLN2 CNIH4 ZNF414 MRPL51 EMP2 FBLIM1 ZNF638 TNNT2 DUSP13B FAM186B TP53I13 SLC4A1AP INTS14 ZRANB2 COXFA4 TSLIG3C NAA35 EXOC4 UBAP2L
MEAF6 ATIC HSF1 PIK3R2 CAMK2G ERBB2 MTERF4 SLC29A2 BARHL2 ADSS2 TBC1D8 LASP1 SCAF1 PC ARNT CCDC87 NASP TMEM235 POLR3D FAM222B NDUFB6 SEC62 BIRC2 TKT RRAGC
KAT6B SDHB QRICH1 GTSE1 TEFM C1orf56 PPP1R1B YEATS2 POGZ ABHD15 CEP85 NCOR2 ARMC5 UBR5 ATP5PF CHKA UQCRQ PCGF3 TYRO3 CRLF3 TRIP12 SPMAP2L DNAAF5 OR2T2 PDSS1
IMMT FOXK1 NME2 TBL1XR1 ZNF217 H2AC7 MFSD1 SEPHS2 RICTOR PARL NDUFV2 BET1 HJV MPHOSPH8 GSDMB CSDE1 MKRN1 MRPL17 MRPL18 ZBTB7A MRPL46 NDUFS2 PODXL NF2 SETDB1
HIGD2A TMSB10 NOA1 GPAT2 SCG5 KRT28 WDR26 MED25 CFB ZFC3H1 LIAS MCMBP BIRC6 POLR2M SPNS2 RTTN MZT2A MRM1 ZFR ITGAV COG4 UMPS XYLT2 TFAP2A CASC3
CANT1 EPOP OTUD5 KNTC1 CAMLG SPAG9 SMG8 LDLR UNC50 TADA3 NCKAP1 METTL5 TDG PHC1 H4C3 CXXC1 KRT25 AHCYL1 MRPL50 POM121 LARP7 MRPL24 POU2F1 VPS4A LAPTM4B
HNRNPA1 PIK3CA CLCC1 SQLE ERLEC1 CFAP58 CHTOP TAF6L LIN54 TXNRD1 RIN1 MAGEH1 RRAD TAFAZZIN PPP1R3E CKS2 RHBDF1 BTAF1 TBX3 CACNA1G ZMIZ1 HNRNPUL2 ATP1B3 PYURF LLPH
PTK2 NUP35 SMIM3 IL40 SPDEF KMT2D P3H4 MRPL14 KCTD5 HSD17B12 INTS10 MUS81 NPEPPS GATA3 PPIH KPNA2 RBM33 UBE2H SFR1 PRCC ZNF687 VCF2 NDUFA2 TEKT2 AAAS
SP2 NIPBL FPGS MANF MNT ATP5ME LST1 CDCA3 SCNM1 CAD MT2A EIF4ENIF1 CDC25B ZNF689 SLC10A4 GPATCH1 AAK1 COG7 ENSA TSC22D2 SLC30A9 AJM1 SLC4A7 NCOA4 SDF2L1
LSM12 PAPOLA VPS4B GLRX3 CIAO2A DPY30 DHRS4 ICE2 CNOT9 NFE2L3 MRPL23 NFYA SYPL2 STARD7 ELOA BCL6 RSAD1 MRPL12 IMPDH2 CEPT1 SLC6A17 HNRNPA2B1 NDUFB8 UBL4B SNRPA
AMBRA1 VPS52 UQCR11
